Organism: Bos taurus
Source: Gene Ontology annotations
Aspect: biological process
Evidence codes: IEA electronic annotation

Genes annotated directly (1):
- ATF2 (activating transcription factor 2): involved in, IEA

GO term: hypoglossal nucleus development
The process whose specific outcome is the progression of the hypoglossal nucleus over time, from its formation to the mature structure.
Identifier: GO:0021743
Parent terms: is a neural nucleus development; part of medulla oblongata development
